# cytosol to ERGIC protein transport

Organism: Canis lupus familiaris
Source: Gene Ontology annotations
Aspect: biological process
Evidence codes: IEA electronic annotation

The directed movement of proteins from the cystosol to the endoplasmic reticulum-Golgi intermediate compartment (ERGIC).

Genes annotated directly (1):
- TMED10 (transmembrane p24 trafficking protein 10): involved in, IEA

Identifier: GO:0106273
Parent terms: is a protein transport
